Gene list: HP_INCREASED_SERUM_SEROTONIN
Species: Homo sapiens
Database: MSigDB 2026.2.Hs, Human Phenotype Ontology
Description: Increased serum serotonin. A increased concentration of serotonin in the blood. [https://orcid.org/0000-0002-0736-9199]
Exact source: HP:0003144

Members (12):
- ATRX (ATRX chromatin remodeler)
- CDKN1B (cyclin dependent kinase inhibitor 1B)
- CDKN2B (cyclin dependent kinase inhibitor 2B)
- MECP2 (methyl-CpG binding protein 2)
- MEN1 (menin 1)
- NLGN3 (neuroligin 3)
- NLGN4X (neuroligin 4 X-linked)
- SDHD (succinate dehydrogenase complex subunit D)
- SGCE (sarcoglycan epsilon)
- SHROOM4 (shroom family member 4)
- SNRPN (small nuclear ribonucleoprotein polypeptide N)
- TDO2 (tryptophan 2,3-dioxygenase)
